# MMP-7-IN-1

Organism: Homo sapiens
Source: Probes & Drugs

Targets (5):
- MMP2 (matrix metallopeptidase 2): biochemical pActivity 4.96
- MMP14 (matrix metallopeptidase 14): biochemical pActivity 6.35
- MMP12 (matrix metallopeptidase 12): biochemical pActivity 5.54
- MMP7 (matrix metallopeptidase 7): biochemical pActivity 8.0
- MMP8 (matrix metallopeptidase 8): biochemical pActivity 4.23
